Organism: Homo sapiens
Source: PathWhiz, Enrichment Map gene sets

Genes (14):
- BPGM (bisphosphoglycerate mutase)
- PKLR (pyruvate kinase L/R)
- PGK1 (phosphoglycerate kinase 1)
- PGAM1 (phosphoglycerate mutase 1)
- PGAM2 (phosphoglycerate mutase 2)
- SLC2A2 (solute carrier family 2 member 2)
- GALM (galactose mutarotase)
- GAPDH (glyceraldehyde-3-phosphate dehydrogenase)
- HK2 (hexokinase 2)
- ENO1 (enolase 1)
- ALDOA (aldolase, fructose-bisphosphate A)
- PFKM (phosphofructokinase, muscle)
- G6PC1 (glucose-6-phosphatase catalytic subunit 1)
- GPI (glucose-6-phosphate isomerase)

Pathway: Glycogenosis, Type VII. Tarui Disease
Identifier: PW000507
